Organism: Mus musculus
Source: miEAA, miRWalk GO mature

microRNAs (30):
- mmu-let-7b-5p
- mmu-miR-133a-3p
- mmu-miR-149-5p
- mmu-miR-155-5p
- mmu-miR-15a-5p
- mmu-miR-17-5p
- mmu-miR-181a-5p
- mmu-miR-1a-3p
- mmu-miR-200a-3p
- mmu-miR-200b-3p
- mmu-miR-200c-3p
- mmu-miR-219a-5p
- mmu-miR-221-3p
- mmu-miR-222-3p
- mmu-miR-223-3p
- mmu-miR-24-3p
- mmu-miR-297a-5p
- mmu-miR-30a-5p
- mmu-miR-30e-5p
- mmu-miR-324-3p
- mmu-miR-340-5p
- mmu-miR-34b-5p
- mmu-miR-362-5p
- mmu-miR-429-3p
- mmu-miR-494-3p
- mmu-miR-541-5p
- mmu-miR-758-3p
- mmu-miR-7b-5p
- mmu-miR-9-5p
- mmu-miR-96-5p

microRNA set: GO0004714 transmembrane receptor protein tyrosine kinase activity
